# osmosensor activity

Organism: Escherichia coli K-12
Source: Gene Ontology annotations
Aspect: molecular function
Evidence codes: ISM sequence model

Sensing extracellular osmolarity to initiate a change in cell activity, and spanning the membrane of the cell.

Genes annotated directly (1):
- proV (glycine betaine ABC transporter ATP binding subunit ProV): enables, ISM PMID:16815971

Identifier: GO:0005034
Parent terms: is a transmembrane signaling receptor activity; is a molecular sensor activity
